Kif1b
Mus musculus, miEAA, miRTarBase mature

microRNAs (10):
mmu-miR-324-3p mmu-miR-758-3p mmu-miR-3082-5p mmu-miR-7b-5p mmu-miR-466m-3p mmu-miR-466o-3p mmu-miR-706 mmu-miR-297a-5p mmu-miR-223-3p mmu-miR-149-5p
